Drug targets in DrugBank (Homo sapiens), drug, status and target genes

CYT007-TNFQb (status not stated): TNF
Celastrol (status not stated): TNF, IL1B
Certolizumab pegol (approved): TNF
Clenbuterol (approved): TNF, ADRB3, ADRB1, ADRB2, NGF
Dexanabinol (status not stated): TNF
Dilmapimod (status not stated): TNF, MAPK14, IL6, IL1B
Ethyl pyruvate (status not stated): TNF, HMGB1
Foreskin fibroblast (neonatal) (approved): TNF, IFNG, FGFR2, FGF1, PDGFRB, IL6, FLT1, TGFBR2, TGFB1, CSF2RA, IL1R1
Foreskin keratinocyte (neonatal) (approved): TNF, IFNG, FGFR2, FGF1, IL6, TGFBR2, TGFB1, VEGFA, IL1B, CSF2RA, PDGFRA, EGFR
Glycyrrhizic acid (approved, experimental): TNF, NFKB2, HSD11B1, CASP3, LPL
Golimumab (approved): TNF
Infliximab (approved): TNF
Lenabasum (status not stated): TNF
Lenalidomide (approved): TNF, TNFSF11, CDH5, PTGS2, CRBN
OMS-103HP (status not stated): TNF, IL1R1
Onercept (status not stated): TNF
Ortataxel (status not stated): TNF
PN0621 (status not stated): TNF
PR-104 (status not stated): TNF
Pentoxifylline (approved): TNF, NT5E, ADORA2A, ADORA1
Plinabulin (status not stated): TNF, EIF2B2, EIF2B1
Polaprezinc (experimental): TNF, PDGFRB, IL6, HSP90AB1, FLT1, HSP90AA1, IL3, NGF
Pomalidomide (approved): TNF, PTGS2, CRBN
Pranlukast (status not stated): TNF, NFKB1, RNASE3, NFKB2, CYSLTR1, MUC2, IL5
Pseudoephedrine (approved): TNF, ATF1, NFATC1, NFKB1, DRD2, SLC6A4, ADRB1, ADRB2, SLC6A2, ADRA1A, ADRA2A, SLC6A3, IL2
SD118 (status not stated): TNF, IL1R1
Talmapimod (status not stated): TNF, MAPK14, MT-CO2, IL1B
Thalidomide (approved, withdrawn): TNF, CRBN, ORM1
Trichostatin A (experimental): TNF, CASP8, HDAC7, PTGER1, HDAC8
VX-702 (status not stated): TNF, MAPK14, IL6, IL1B
XPro1595 (status not stated): TNF
YSIL6 (status not stated): TNF, IL6
Bioymifi (status not stated): TNFRSF10B
HGS-TR2J (status not stated): TNFRSF10B
Lexatumumab (status not stated): TNFRSF10B
ENMD-1198 (status not stated): TNFRSF11A, STAT3, HIF1A
Belantamab mafodotin (approved): TNFRSF17
Ciltacabtagene autoleucel (approved): TNFRSF17
Idecabtagene vicleucel (approved): TNFRSF17
6-[3-(4-Morpholinyl)Propyl]-2-(3-Nitrophenyl)-5-Thioxo-5,6,-Dihydro-7h-Thienol[2',3':4,5]Pyrrolo[1,2-C]Imidazol-7-One (experimental): TNFRSF1A
